GO term: parasympathetic nervous system development
Species: Macaca mulatta
Database: Gene Ontology annotations
Description: The process whose specific outcome is the progression of the parasympathetic nervous system over time, from its formation to the mature structure. The parasympathetic nervous system is one of the two divisions of the vertebrate autonomic nervous system. Parasympathetic nerves emerge cranially as pre ganglionic fibers from oculomotor, facial, glossopharyngeal and vagus and from the sacral region of the spinal cord. Most neurons are cholinergic and responses are mediated by muscarinic receptors. The parasympathetic system innervates, for example: salivary glands, thoracic and abdominal viscera, bladder and genitalia.
Identifier: GO:0048486
Parent terms: is a system development; is a animal gross anatomical part developmental process; part of autonomic nervous system development
Child terms with annotated genes: preganglionic parasympathetic fiber development (7)
Aspect: biological process
Evidence codes: IEA electronic annotation

Genes annotated directly (1):
- PHOX2B (paired like homeobox 2B): involved in, IEA

Further genes annotated to more specific terms (7):
- PHOX2A (paired like homeobox 2A)
- SEMA3F (semaphorin 3F)
- ACKR3 (atypical chemokine receptor 3)
- EGR2 (early growth response 2)
- PLXNA4 (plexin A4)
- NRP2 (neuropilin 2)
- PLXNA3 (plexin A3)
